Organism: Mus musculus
Source: MSigDB 2026.2.Mm, Mammalian Phenotype Ontology

Members (40):
- Adcy2 (adenylate cyclase 2)
- Arid1b (AT-rich interaction domain 1B)
- Atp1a3 (ATPase, Na+/K+ transporting, alpha 3 polypeptide)
- Bckdk (branched chain ketoacid dehydrogenase kinase)
- Cc2d1a (coiled-coil and C2 domain containing 1A)
- Chd8 (chromodomain helicase DNA binding protein 8)
- Clstn3 (calsyntenin 3)
- Dlx6os1 (distal-less homeobox 6, opposite strand 1)
- Fgf7 (fibroblast growth factor 7)
- Gabrb1 (gamma-aminobutyric acid type A receptor subunit beta 1)
- Gabrg2 (gamma-aminobutyric acid type A receptor, subunit gamma 2)
- Git1 (GIT ArfGAP 1)
- Glra1 (glycine receptor, alpha 1 subunit)
- Gm41261 (predicted gene, 41261)
- Hgsnat (heparan-alpha-glucosaminide N-acetyltransferase)
- Igsf21 (immunoglobulin superfamily, member 21)
- Igsf9 (immunoglobulin superfamily, member 9)
- Iqsec3 (IQ motif and Sec7 domain 3)
- Kctd13 (potassium channel tetramerisation domain containing 13)
- Lhfpl4 (lipoma HMGIC fusion partner-like protein 4)
- Lhx6 (LIM homeobox protein 6)
- Lrfn3 (leucine rich repeat and fibronectin type III domain containing 3)
- Men1 (multiple endocrine neoplasia 1)
- Nbea (neurobeachin)
- Nlgn2 (neuroligin 2)
- Pacsin1 (protein kinase C and casein kinase substrate in neurons 1)
- Ptprt (protein tyrosine phosphatase receptor type T)
- Rab10 (RAB10, member RAS oncogene family)
- Rbfox3 (RNA binding protein, fox-1 homolog (C. elegans) 3)
- Rem2 (rad and gem related GTP binding protein 2)
- Shank3 (SH3 and multiple ankyrin repeat domains 3)
- Slc6a3 (solute carrier family 6 (neurotransmitter transporter, dopamine), member 3)
- Slc6a5 (solute carrier family 6 (neurotransmitter transporter, glycine), member 5)
- Slitrk3 (SLIT and NTRK-like family, member 3)
- Stx1b (syntaxin 1B)
- Syngap1 (synaptic Ras GTPase activating protein 1 homolog (rat))
- Tbr1 (T-box brain transcription factor 1)
- Usp7 (ubiquitin specific peptidase 7)
- Vps54 (VPS54 GARP complex subunit)
- Zdhhc7 (zinc finger, DHHC domain containing 7)

Gene list: MP_ABNORMAL_MINIATURE_INHIBITORY_POSTSYNAPTIC_CURRENT_FREQUENCY
any anomaly in the number of occurrences of miniature inhibitory postsynaptic currents per unit time
Exact source: MP:0014381
